Organism: Macaca mulatta
Source: Gene Ontology annotations
Aspect: molecular function
Evidence codes: IBA biological aspect of ancestor

Genes annotated directly (1):
- SPTBN2 (spectrin beta, non-erythrocytic 2): enables, IBA

Further genes annotated to more specific terms (28):
ACTB, ACTBL2, ACTE1, ACTG1, ACTL8, ACTN1, BSN, CTBP2, DLG1, DLG2, DLG3, DLG4, ERC1, ERC2, INA, LOC700393, LOC705671, MPP2, NEFH, NEFL, PCLO, RAPSN, RIMS1, RIMS2, RIMS3,
SHANK1, SHANK3, TANC2

GO term: structural constituent of synapse
The action of a molecule that contributes to the structural integrity of a synapse.
Identifier: GO:0098918
Parent terms: is a structural molecule activity
Child terms with annotated genes: structural constituent of presynaptic active zone (8); structural constituent of postsynapse (21)
